Organism: Danio rerio
Source: Alliance of Genome Resources disease annotations
Evidence codes: IEA electronic annotation

Associated genes (6):
- vegfab (vascular endothelial growth factor Ab): implicated via orthology, IEA based on VEGFA (Hsa)
- smarcb1b (SWI/SNF related BAF chromatin remodeling complex subunit B1b): implicated via orthology, IEA based on SMARCB1 (Hsa)
- vegfaa (vascular endothelial growth factor Aa): implicated via orthology, IEA based on VEGFA (Hsa)
- nf2a (NF2, moesin-ezrin-radixin like (MERLIN) tumor suppressor a): implicated via orthology, IEA based on NF2 (Hsa), Nf2 (Mmu)
- nf2b (NF2, moesin-ezrin-radixin like (MERLIN) tumor suppressor b): implicated via orthology, IEA based on NF2 (Hsa)
- smarcb1a (SWI/SNF related BAF chromatin remodeling complex subunit B1a): implicated via orthology, IEA based on SMARCB1 (Hsa)

Disease: vestibular schwannomatosis
A schwannomatosis characterized by bilateral vestibular schwannomas or a combination of unilateral vestibular schwannomas, non-vestibular schwannomas, meningiomas, ependymomas, and specific eye abnormalities that has material basis in heterozygous mutation in the NF2 gene on chromosome 22q12.2. Eye abnormalities include juvenile subcapsular or cortical cataract, epiretinal membrane in a person less than 40 years old, and retinal hamartoma. This disease has been revised by international consensus. It was previously referred to as neurofibromatosis 2.
Identifier: DOID:0111252
Synonyms: ACN; acoustic neurofibromatosis; BANF; Bilateral Acoustic Neurinoma; bilateral acoustic neurinomas; bilateral acoustic neurofibromatoses
Parent terms: is a acoustic neuroma; is a schwannomatosis
